Relations of Homo sapiens MXI1 in curated interaction databases, through Pathway Commons

MXI1 interacts with ANAPC4 (BioGRID) [PMID 28404789]; APP (BioGRID) [PMID 21832049]; ATF2 (BIND) [PMID 15546613]; BTRC (IntAct/BioGRID) [PMID 28514442, 29507620, 33961781]; BUB1B (BioGRID) [PMID 21937719, 25505175, 28404789]; CALCOCO2 (IntAct/BioGRID) [PMID 25416956, 32296183]; CDC20 (BioGRID) [PMID 21937719, 28404789]; CDC27 (BioGRID) [PMID 28404789]; CHEK2 (BioGRID) [PMID 29507620]; CTNNB1 (BIND) [PMID 15592430, 15829968]; CUL1 (BioGRID) [PMID 29507620]; CYSRT1 (IntAct/BioGRID) [PMID 32296183]; E2F1 (BIND) [PMID 10766737, 11799067]; E2F3 (BIND) [PMID 10766737]; E2F4 (BIND) [PMID 10766737, 11799067, 15525513, 15782160]; EFEMP2 (IntAct/BioGRID) [PMID 32296183]; ENTPD5 (IntAct/BioGRID) [PMID 25416956]; FBXW11 (BioGRID) [PMID 25515538, 29507620]; H4C1 (BioGRID) [PMID 30804502]; H4C11 (BioGRID) [PMID 30804502]; H4C12 (BioGRID) [PMID 30804502]; H4C13 (BioGRID) [PMID 30804502]; H4C14 (BioGRID) [PMID 30804502]; H4C15 (BioGRID) [PMID 30804502]; H4C16 (BioGRID) [PMID 30804502].
MXI1 interacts with H4C2 (BioGRID) [PMID 30804502]; H4C3 (BioGRID) [PMID 30804502]; H4C4 (BioGRID) [PMID 30804502]; H4C5 (BioGRID) [PMID 30804502]; H4C6 (BioGRID) [PMID 30804502]; H4C8 (BioGRID) [PMID 30804502]; H4C9 (BioGRID) [PMID 30804502]; HDAC1 (BioGRID) [PMID 29507620]; HDAC2 (BioGRID) [PMID 29507620]; HNF4A (BIND) [PMID 14988562]; JUN (BIND) [PMID 15546613, 16007074]; KAT5 (BIND) [PMID 15829968]; KDM5C (BioGRID) [PMID 29507620]; KRT31 (IntAct/BioGRID) [PMID 32296183]; KRT40 (IntAct/BioGRID) [PMID 25416956, 26871637]; KRTAP1-1 (IntAct/BioGRID) [PMID 32296183]; KRTAP1-3 (IntAct/BioGRID) [PMID 32296183]; KRTAP10-3 (BioGRID) [PMID 25416956]; KRTAP10-5 (IntAct/BioGRID) [PMID 25416956]; KRTAP10-7 (IntAct/BioGRID) [PMID 25416956]; KRTAP10-8 (IntAct/BioGRID) [PMID 25416956, 32296183]; KRTAP10-9 (IntAct/BioGRID) [PMID 25416956]; KRTAP5-7 (IntAct/BioGRID) [PMID 32296183]; MAX (BIND/IntAct/DIP/BioGRID/HPRD) [PMID 7954804, 9184233, 9528857, 10229200, 10593926, 15467743 and 9 more]; MBD2 (BIND) [PMID 14633992].
MXI1 interacts with MBD3 (BIND) [PMID 14633992]; MDFI (IntAct/BioGRID) [PMID 32296183]; MXD3 (IntAct/BioGRID) [PMID 28514442, 33961781]; MYC (BioGRID/HPRD) [PMID 7565735, 32140074]; MYCN (BioGRID) [PMID 19997598]; NBPF19 (BioGRID) [PMID 32296183]; NOTCH2NLA (IntAct/BioGRID) [PMID 25416956, 32296183]; NOTCH2NLC (IntAct) [PMID 32296183]; NRF1 (BIND) [PMID 15525513]; PEAR1 (IntAct/BioGRID) [PMID 32296183]; PPP6R3 (BioGRID) [PMID 29507620]; PRMT5 (BioGRID) [PMID 35149174]; RAD21 (BioGRID) [PMID 29507620]; RBL2 (BIND) [PMID 15525513]; RPL23AP32 (BioGRID) [PMID 25416956]; RPS6KB1 (BioGRID) [PMID 29507620]; RUVBL2 (BIND) [PMID 15829968]; SERPINB13 (BIND) [PMID 15829968]; SIN3A (BioGRID/HPRD) [PMID 15467743, 29507620]; SIN3B (BioGRID/HPRD) [PMID 15467743]; SMARCB1 (IntAct/BioGRID) [PMID 27229929]; SMC3 (BioGRID/HPRD) [PMID 9528857]; TAF1 (BIND) [PMID 15988478]; TP63 (BIND) [PMID 15944736]; UBE2O (BioGRID) [PMID 32901121].
MXI1 interacts with USHBP1 (IntAct/BioGRID) [PMID 26871637]; ZNF655 (IntAct/BioGRID) [PMID 32296183].
MXI1 is in a complex with BACH1 (CORUM) [PMID 16101586]; ERCC3 (CORUM) [PMID 16101586]; GJB6 (CORUM) [PMID 16101586]; KLF10 (CORUM) [PMID 16101586]; MAX (IntAct) [PMID 14681455, 24384812, 35203395]; PSMC3 (CORUM) [PMID 16101586]; SMAD9 (CORUM) [PMID 16101586]; TGFBI (CORUM) [PMID 16101586].